# acireductone synthase activity

Organism: Mus musculus
Source: Gene Ontology annotations
Aspect: molecular function
Evidence codes: IBA biological aspect of ancestor; IEA electronic annotation; ISO sequence orthology; ISS sequence or structural similarity

Catalysis of the reactions:5-methylsulfanyl-2,3-dioxopentyl phosphate + H2O = 1,2-dihydroxy-5-(methylsulfanyl)pent-1-en-3-one + phosphate.

Genes annotated directly (1):
- Enoph1 (enolase-phosphatase 1): enables, IEA; ISS; IBA; ISO

Identifier: GO:0043874
Parent terms: is a phosphatase activity
